# vitamin D binding

Organism: Xenopus tropicalis
Source: Gene Ontology annotations
Aspect: molecular function
Evidence codes: IBA biological aspect of ancestor; IEA electronic annotation

Binding to vitamin D, any of a group of related, fat-soluble compounds that are derived from delta-5,7 steroids and play a central role in calcium metabolism. Specific forms of vitamin D include calciferol (ergocalciferol; vitamin D2) and cholecalciferol (calciol; vitamin D3).

Genes annotated directly (2):
- vdr (vitamin D receptor): enables, IBA
- gc (group-specific component (vitamin D binding protein)): enables, IEA; IBA

Identifier: GO:0005499
Parent terms: is a steroid binding; is a vitamin binding
